Organism: Homo sapiens
Source: MSigDB 2026.2.Hs, GO molecular function

Members (1257):
CHRFAM7A, SCN3B, MCL1, UCP2, GRIN3A, AQP6, SLC25A16, ATP9B, TUSC3, NIPAL2, TOMM70, SLC25A24, SLC10A3, AQP1, CLCN5, MCOLN1, SLC45A2, PKD1, SLC25A52, MT-ND6, TMEM144, RHBG, MPC1, TRPV5, GLRB,
KCNT2, GRIA3, MPC2, SLC17A6, ATP8B4, NME4, ATP6V1B1, SLC26A3, SLC9C2, NDUFS4, PLSCR2, VPS13D, ATP5PD, PDZD8, SLC5A10, SLC22A10, CACNA1H, SLC2A3, XPR1, SLC35F5, SLC12A6, CLCN4, ATP8A2, SLC26A5, GRINA,
ATP6V1D, SLC35A3, SLC26A2, SLC7A13, SLC35D4, NDUFB9, KCNN4, SLC9A6, TMBIM4, RFT1, GABRR1, VDAC3, SCNN1A, SLC6A19, PCTP, TPTE, SLC1A4, ATG9A, SLC2A5, SLC39A12, HCN1, SCN1A, OSBPL9, SLC25A21, SLC61A1,
ABCC4, SLC18A3, CACNA1B, AQP11, SLC25A37, SURF1, SLC38A3, GJD4, CACNA1F, ASIC3, NDUFA6, NDUFS1, SLC12A7, ITPR2, SLC5A2, CNGA2, ATP5ME, TAP2, NDUFB10, SLC9A7, KCNK9, TTYH2, SLC35F3, SLCO1A2, ABCC9,
CYC1, ATP6V0A1, SLC30A6, CACNG1, LMBRD1, TMEM165, BEST2, SV2B, SLC1A5, ANO9, TIMM8B, ANO1, SLC43A1, KCNJ11, GPHRB, KCNH8, NDUFA5, SLC16A8, SLC24A4, ABCB4, SLC27A2, GSDMA, TRPV4, KCNH7, SEC61A1,
TRPC4, SLC16A5, SLC35A2, SLC33A1, SCN4B, SLC4A8, ATP10D, ANO7, SHROOM2, SLC46A2, SLC12A1, SLC39A3, SEC62, SLC6A12, GSDMB, OTOP3, CLIC3, SLC6A9, NHERF1, HTR3E, KCNJ4, PITPNA, SLC19A2, CATSPER4, CACNA1D,
TMC2, C2CD2L, SCN5A, GSDME, ABCC6, ORAI2, BLOC1S3, GSDMC, SLCO2B1, GJB3, SLC19A3, KCNK12, CPLX3, PHETA2, GJD2, SLC25A43, BEST4, STARD3, SLC24A1, ATP6V0C, ATP2B1, LASP1, CHRNB4, SLC14A2, KCNK1,
BEST1, SLC5A11, ATP5PF, SLC22A1, SCN3A, SLC25A1, ATP5PB, ABCD2, SLC10A4, TMED10, SLC9B2, TMEM120A, KCNJ3, SLC13A3, SCN4A, ASIC5, CACNA1S, KCNK4, COXFA4, SLC3A2, KCNN2, PEX13, GABRA6, PEX12, KCNV1,
ANO5, RYR3, SLC51A, ATP6V1G3, GJC2, MCOLN2, CACNA1G, NCS1, SLC11A1, ATP13A5, ATP1B1, CHRNA7, SLC8A2, KCNIP2, SLC22A2, NDUFB2, LETM1, ATG2B, CDH17, SLC16A10, CALHM4, APOA4, SLC31A1, SLC22A8, AQP12B,
KCNV2, PKD2, ATP11A, MPC1L, KCNH3, SLC25A19, ATP5F1C, PKD1L3, SCN11A, GRIN1, SLC50A1, GRAMD1A, PRF1, UQCRC1, GPHRA, SLCO3A1, PLSCR3, ABCA9, COX6B1, SLC28A3, KCNE5, TMEM38B, TMBIM1, SLC22A6, SLC7A8,
AQP2, LRRC8D, SVOP, KCNH4, CNNM4, SLC47A2, SLC30A1, KCNQ4, KCNQ2, SLC4A5, MAGT1, CALHM3, ABCD1, RBP4, HCN4, SLC23A1, GRIK5, NALCN, SLC25A40, ABCC3, ATP1A4, ATP6V0E1, SLC20A2, SLC75A1, SLC8A1,
SLC7A2, SLC7A11, OSBPL6, KCNA10, CACNA1I, NDUFB6, ATP6V1B2, MTCO2P12, LRRC38, P2RX4, OSBPL8, SCN7A, HTR3D, SPNS3, KCNMA1, MT-ND4L, SLC2A4, SFXN5, SIDT2, TMEM94, MTTP, CLCA4, SLC9A1, KCND2, SLC16A14,
TRPM8, SLC60A1, BCL2, C6, SLC6A20, SLC6A11, SLC9A3, ZACN, SLC34A2, KCNH2, KCNJ9, COX5A, TPCN1, SLC38A7, KCNG1, SLC15A1, GABRA2, SLC25A42, KCNJ8, HTR3C, SLC35G1, ABCA8, SLC4A9, SLC49A4, ATP6V1E2,
CLDN10, ANO6, SLC25A30, MPV17, FXYD3, TMEM38A, SLC39A5, PRELID3B, MRS2, SLC30A3, MFSD2B, PANX1, PLTP, CLCN6, KCNE3, TMEM44, TMEM184C, MT-CO3, STAR, SLC3A1, SLC45A4, ATP5MC2, SV2C, TMEM43, RHD,
CACNB2, GHITM, KCNK7, MT-ND3, MCOLN3, SLC22A17, CHRNA6, AQP9, C8B, CPTP, ARV1, CALHM2, CNGA1, HVCN1, KCNJ12, SLC52A3, SLC22A14, PRELID2, CLCN3, SLC7A4, NNT, HSD17B13, ATRAID, PLEKHJ1, ANXA6,
ABCG1, SLC35D1, GLTPD2, SLC19A1, BCL2A1, SLC39A2, TTYH3, SLC16A6, BNIP1, ATP4B, RYR1, ATP5F1E, SLC29A2, TRPC3, SFXN1, TAP1, NDUFS8, ORAI3, SLC2A13, KCNK6, KCNB1, SLC2A10, ATP7A, RHCG, ABCA2,
CACNG6, SLC7A7, SLC16A2, BCL2L2, ATP5F1A, CHRNA2, SLC22A4, ATP11B, APOA2, SLC9D1, SLC45A1, SLC66A1LP, GABRA4, SLC26A7, SCP2, ATP6V1G2, CLDN8, KCNMB4, SLC17A7, ATG2A, SLC66A1, SLC10A2, SLC6A13, KCNS3, SLC25A29,
MPEG1, APOB, NDUFA10, MMGT1, CHRND, SLC4A4, KCNG2, SLC9A5, SLC17A5, ATP5MGL, LETM2, SLC16A13, SLC22A15, ANK3, SLC26A4, VAT1, ZDHHC13, ABCB11, SLC25A51, BLTP3B, SLC22A9, BCL2L1, SLC25A17, SLC48A1, FABP1,
SLCO1B7, CYBRD1, SLC35A1, SLC67A2, ATP5MG, CLIC2, SLC14A1, SLC35B1, ANO4, NDUFB7, SLC22A3, CLCNKB, ANO10, GABRA3, ATP10B, AQP7B, SLC35E4, CCDC51, NDUFC2, CHRNB1, GRIA2, SLC17A4, KCNF1, AQP10, KCNS2,
LRRC26, TTPA, NDUFS5, KCNA4, TMEM184B, OSBPL2, SLC41A1, SEC61A2, TRPM7, GABRD, CLDN15, GABRG3, SLC2A1, AQP3, KCNT1, SLC22A12, ABCA3, SLC7A3, GABRB3, TMC7, SLC26A9, SCN10A, SLC6A2, SLC15A2, PKDREJ,
GJC1, LRP6, KCNH1, SLC7A5P1, PLSCR4, BAX, LRRC8A, ABCG4, CALHM1, SNAP25, GJA4, ABCC11, ABCB7, ATP6V0E2, SLC38A9, CATSPER3, ATP6V0D2, SLC11A2, GJB1, CNGB1, SLC2A11, ABCA6, SLC37A4, SLC13A5, SLC15A3,
SLC25A44, KCNA1, SLC44A5, SLC12A2, SLC7A1, TRPM4, CACNA2D4, SLC39A11, KCNA5, ATP6V1F, CDC50B, SLC25A45, GRIN2C, SLC38A6, SLC49A3, GPM6A, SLC46A3, SLC16A3, KCNJ15, C8G, KCNAB2, NDUFB4, SLC25A20, SLC35E2B, KCNA6,
PRELID3A, TRPV2, SLC5A5, CACHD1, UCP3, NIPA2, NDUFA2, ATP13A2, SLCO1B3-SLCO1B7, PSEN1, APOA1, MT-ND2, SLC71A1, SLC67A1, SLC44A3, PLEKHA8, SLC16A4, KCNC4, TIMM23B, P2RX6, GRIK3, SLC25A11, PANX2, SLC13A2, SLC30A7,
SLC9A8, SLC22A11, SLC16A1, SLC37A3, TRPC7, CNNM1, TRPC5, KCNK5, ATP10A, KCNS1, ABCD3, ATP8B3, NDUFS7, SLC27A4, NDUFS3, SLC6A14, KCNK3, CALHM6, KCND1, STIM2, TMEM65, AP4M1, P2RX2, SLC47A1, SLC25A2,
TMCO1, ABCA12, SLC6A3, SLC6A16, TMEM175, GABRR3, SERINC2, SLCO1C1, CATSPER2, ASIC4, VPS13A, ATP2C2, PIEZO2, SEC61G, OSBPL5, SLC13A4, PKD1L1, AQP5, ABCC10, SLC52A2, SLC16A12, SLC25A47, SLC39A6, SLC29A3, SLC22A20P,
TRPC4AP, CACNB4, SLC36A1, LRRC8B, SCN9A, TSPO, ROMO1, KCNQ3, CERT1, AQP4, MT-CYB, OSCP1, UCP1, SFXN2, TMC4, CHRNB2, CACNG7, AZGP1, SLC34A3, KCNK10, CYB561, ABCB1, SLC35G4, SVOPL, KCNC1,
SLC10A6, SLC6A7, PRELID1, GABRA1, ANO2, LRRC55, SLC22A7, STING1, ATP2C1, VMP1, NIPAL4, GABRP, SLC30A4, SLC38A5, CHRNA10, SLC44A1, ABCG2, SLC17A2, FABP5, SLC46A1, SLC35E2A, CNGB3, SCN8A, CHRNA5, SLC25A14,
SLC39A13, SLC1A7, STRA6, SLC17A1, CACNA2D2, ATP5MF, COX7A2L, SLC30A9, SLC27A1, KCNH6, CLCN7, NDUFA1, GRIN3B, TRPM6, TMEM63A, CIDEC, SLC16A9, NDUFV3, CD36, PTCH2, GABRA5, SLC41A3, SLC18B1, SLC22A23, BOK,
CHP1, CYB561D2, ASIC1, PTCH1, MT-ATP8, CLPTM1L, SLC41A2, SLC43A2, TIMM17B, SLC24A5, MT-ND1, ATP8A1, NOX5, HCN2, CLIC1, ATP4A, ANO8, SPNS1, SLC25A26, SLC9B1P1, SLC22A13, SLC29A4, TCIRG1, GJB6, KCNG3,
UNC93A, KCND3, TSPOAP1, TMBIM6, COX7A1, SLC9A4, OTOP2, ASIC2, TMC6, NIPAL1, GABRE, COX7B, GLRA1, TMEM63C, SLC35A5, TOMM40, AQP8, CACNA2D3, ABCB8, GRID2, CACNG5, SLC35B3, ATP1B4, TRPM3, MFSD2A,
PEX10, PKD1L2, ATP5PO, P2RX1, SCNN1D, ATP6V1G1, NDUFA12, TIMM23, SLC25A18, OSBPL3, GABRB1, NDUFS2, SLC39A10, KCNE2, ATP2B2, SLC26A6, AQP12A, HILPDA, VPS13C, SERINC5, NDUFC1, C5, ABCG8, SLC17A9, SLC7A9,
OTOP1, SLC6A15, MT-ND4, BCL2L10, PIEZO1, CEACAM1, SLC1A2, SLC12A3, SLC4A10, SLC5A6, SLC5A3, ABCC1, SLC5A9, ORAI1, CACNA1A, RTBDN, SLC34A1, SLC38A10, KCNB2, CYB561A3, GRIN2D, PLSCR1, SFXN3, SLC9C1, ATP6V1C2,
TMEM109, SLC6A8, SLC35B4, KCNE4, PEX14, RHAG, GABRG2, SLC19A4P, SLC1A3, ATP5F1D, KCNH5, UQCRFS1P1, TTYH1, SLCO6A1, DCD, KCNN1, KCNA3, FABP2, CIDEB, TOMM20, SLC22A5, SLC6A18, KCNQ1, SLC39A7, SLC4A3,
CACNG2, CLN3, ABCC2, SLC35E3, SLC71A2, NDUFA7, TRPM1, KCNAB1, BLTP1, GJD3, ATP2B3, SLC5A7, SLC31A2, SLC22A31, CLDN19, MFSD1, TIMM22, SLC22A24, UNC80, COX4I1, PPBP, CLIC4, ATP13A3, SLC39A4, ABCA4,
ABCG5, ATP6V1A, HTR3B, CHRNG, KCNU1, KCNC3, SLC25A4, SLC2A6, SLC25A27, ABCA13, SLC40A1, SORL1, SLC25A39, SLC26A8, NIPA1, SLC10A5, SLC12A8, GABRQ, KCNJ1, SLC35F4, CACNG3, KCNN3, CLCN2, GJA10, P2RX7,
MFSD8, TMEM150C, SLC39A14, ABCB5, CACNA2D1, C8A, SLC38A2, SCN2B, APOA5, ATP6V0A2, NDUFA8, UQCR10, ATP5MC1, CCT8L2, TMC5, SLC35C1, SLC17A8, SLCO4C1, ATP6V0B, FLVCR2, UQCRFS1, BEST3, SLC4A2, PHETA1, ABCB9,
TOMM40L, ATP6V1C1, KCNJ14, SLC35E1, SLC38A4, CIDEA, ATP9A, SLC1A6, KCNK18, SLC7A14, SLC36A3, SLC28A2, SLC60A2, ATP6V1E1, PACC1, GRIK1, SLCO5A1, GLTP, ABCA5, GRIA1, PITPNM2, KCNJ13, KCNMB2, ADAMTS8, TRPV6,
SLC8A3, NDUFV1, SV2A, NDUFB1, CNNM3, CHRNE, CACNB1, ATP1A1, SLC25A13, NDUFA3, ATP8B1, ATP1A3, RYR2, SLC25A23, CETP, GSDMD, SLC25A10, C9, CTNS, GLRA3, KCNJ16, ABCC8, PKD2L1, SLC25A6, SLC5A8,
PLSCR5, FLVCR1, SLC9B1, AKR1C4, ABCA1, OSBPL7, CACNG8, SLC37A1, PLEKHA8P1, SLC15A4, CATSPER1, SLC16A7, KCNJ2, GJE1, LRRC52, OSBPL11, GABRG1, SLC9A9, ATP12A, SLC6A4, NDUFA9, NDUFB3, PKD2L2, SLC22A16, SLC25A36,
SLC35F2, MFSD12, ATP7B, AQP7, PITPNM3, CLCNKA, GRIN2B, SLC9A2, SLC25A25, SCNN1B, CHRNB3, OSBPL1A, KCNC2, SLC5A12, GRIN2A, HPX, TPCN2, ANKH, SLC4A7, CLCA1, ATP6V0D1, SERINC3, SLC24A2, PEX2, P2RX5,
KCNK2, ATP2A2, SLC71A3P, SLC6A6, GLRA2, SLC15A5, RALBP1, SIDT1, KCNK16, ATG9B, TOMM7, ABCB10, SLC26A10P, SLC10A1, SLC2A9, SLC38A1, BSND, SLC7A6, TMEM41B, SLC30A5, SLC44A4, TMC3, NDUFB8, PITPNC1, SLC25A31,
CHGB, SLC35A4, MT-ND5, KCNK17, SLC6A5, CLCA2, SFXN4, SCNN1G, SLC18A2, STARD4, GRAMD1C, SLC25A28, SLC5A1, SLC25A35, SLCO2A1, SLC2A7, GJA9, CYB561D1, TIPE3, SLC45A3, HCN3, SLC25A38, ABCB6, ABCC12, OCA2,
ATP2A3, CLDN16, CACNA1C, CACNG4, COX8A, SPNS2, NPC1, STARD5, ATP1A2, KCNK15, KCNJ18, NIPAL3, CLCN1, SLC29A1, SLC28A1, APOE, ANO3, CDC50A, SLC25A41, CLDN2, MT-CO2, GJA5, SLC16A11, TRPM5, ATP11C,
GABRB2, SLCO1B3, TMC1, FABP3, TRPC6, SLC44A2, ATP2A1, VDAC1, NDUFB5, SLC36A2, HTR3A, UQCRH, SLC26A11, KCNK13, CALHM5, SLC35D3, CLCC1, ABCA7, NDUFS6, SLC51B, OPRM1, CHRNA1, ITPR3, SLC25A53, OSBP,
MT-CO1, SLC12A5, SLC35F6, KCNJ5, GRIK4, SLC43A3, PANX3, SLC6A17, NDUFV2, KCNMB3, SLC12A9, TIMM17A, SLCO1B1, SLC52A1, SLC25A12, SLC23A3, CACNB3, CNNM2, SLC22A25, SLC30A8, SLC25A48, SLC7A10, VDAC2, SLC2A2, SLC35B2,
COX5B, GRIA4, MCU, TPTE2, TMEM37, CNGA4, GRAMD1B, S100A6, SLC13A1, TMC8, KCNG4, CHRNA4, SLC27A6, ATP2B4, SLC2A8, SLC12A4, TOMM22, SCN2A, GC, SLC30A10, CACNA1E, KCNA2, SLC5A4, BAK1, SLC2A12,
GJC3, GJB5, APOL1, TRPM2, GJA8, FABP4, CLDN17, PITPNB, DMAC2L, NPC2, P2RX3, RHCE, ABCD4, C7, SLC2A14, CLIC6, CUL5, SLC38A11, KCNAB3, SLCO4A1, SLC32A1, GJB2, TMEM87A, SLC39A9, OSBPL10,
GJA3, SLC25A22, LRRC8E, XKR4, PLEKHA3, ATP5F1EP2, SLC33A2, GJB4, TSPO2, TMEM184A, KCNJ6, SLC18A1, SLC23A2, PITPNM1, SLC35G3, GRID1, LRRC8C, SLC39A8, MIP, CHRNA9, SLC17A3, SLC4A1, ATP6V0A4, SLC25A33, TRPV3,
ABCA10, SLC39A1, SLC25A15, KCNJ10, SLC25A5, STARD7, TRPA1, TRPV1, SLC37A2, CHRNA3, ATP5MC3, SLC38A8, ESYT1, ATP5F1B, GJA1, XKR9, SLC27A5, XKR8, CNGA3, ATP8B2, ATP13A1, SLC35H1, SLC35F1, SLC6A1, SLC36A4,
GJB7, GRM7, PLP2, GABRR2, FAIM2, KCNQ5, CFTR, SLC7A5P2, GRIK2, SLC24A3, PGRMC2, ATP6V1H, ATP13A4, ITPR1, SLC25A32, SLC1A1, TMEM63B, KCNE1, SLC30A2, SLC4A11, SLC8B1, TRIAP1, SLC26A1, TRPC1, SLC35D2,
SLC7A5, ABCC5, SLC20A1, KCNMB1, KCNA7, MT-ATP6, SLC25A3

Gene set: GOMF_TRANSPORTER_ACTIVITY
transporter activity
Exact source: GO:0005215
